Organism: Homo sapiens
Source: miEAA, GO Annotations indirect mature

microRNAs (61):
hsa-let-7b-5p, hsa-miR-105-5p, hsa-miR-1233-5p, hsa-miR-1273h-5p, hsa-miR-129-5p, hsa-miR-130a-3p, hsa-miR-130b-3p, hsa-miR-139-3p, hsa-miR-140-5p, hsa-miR-143-3p, hsa-miR-146b-5p, hsa-miR-149-3p, hsa-miR-181a-5p, hsa-miR-1827, hsa-miR-1910-3p, hsa-miR-218-5p, hsa-miR-2276-3p, hsa-miR-26b-5p, hsa-miR-298, hsa-miR-29b-3p, hsa-miR-30b-3p, hsa-miR-3153, hsa-miR-34a-5p, hsa-miR-34c-5p, hsa-miR-3612,
hsa-miR-3689a-3p, hsa-miR-3689b-3p, hsa-miR-3689c, hsa-miR-455-3p, hsa-miR-4668-5p, hsa-miR-4719, hsa-miR-4728-5p, hsa-miR-4772-3p, hsa-miR-483-5p, hsa-miR-544a, hsa-miR-548ae-3p, hsa-miR-548ah-3p, hsa-miR-548aj-3p, hsa-miR-548am-3p, hsa-miR-548aq-3p, hsa-miR-548j-3p, hsa-miR-548x-3p, hsa-miR-5582-3p, hsa-miR-628-5p, hsa-miR-630, hsa-miR-650, hsa-miR-6511a-5p, hsa-miR-6733-5p, hsa-miR-6739-5p, hsa-miR-6746-5p,
hsa-miR-6778-5p, hsa-miR-6779-5p, hsa-miR-6780a-5p, hsa-miR-6785-5p, hsa-miR-6799-5p, hsa-miR-6883-5p, hsa-miR-6885-3p, hsa-miR-7106-5p, hsa-miR-7853-5p, hsa-miR-8075, hsa-miR-8485

microRNA set: platelet-derived growth factor alpha-receptor activity (GO:0005018)
